Organism: Mus musculus
Source: miEAA, GO Annotations indirect mature

microRNAs (11):
- mmu-miR-324-3p
- mmu-miR-16-5p
- mmu-miR-1906
- mmu-miR-497a-5p
- mmu-miR-15b-5p
- mmu-miR-24-3p
- mmu-miR-1907
- mmu-miR-195a-5p
- mmu-let-7b-5p
- mmu-miR-15a-5p
- mmu-miR-322-5p

microRNA set: microspike assembly (GO:0030035)
